Relations of Homo sapiens NCOA7 in curated interaction databases, through Pathway Commons

NCOA7 interacts with ACE2 (BioGRID) [PMID 34709727]; AHR (IntAct/BioGRID/HPRD) [PMID 10395741]; ARNT (IntAct/BioGRID/HPRD) [PMID 10395741]; ATP6V1B1 (IntAct/BioGRID) [PMID 26186194, 28514442, 33961781]; ATP6V1B2 (BioGRID) [PMID 33961781]; ATP6V1D (BioGRID) [PMID 33961781]; ATP6V1G1 (BioGRID) [PMID 33961781]; CAV1 (BioGRID) [PMID 34079125]; CCDC6 (BioGRID) [PMID 35384245]; CFTR (IntAct) [PMID 36012204]; DIRAS1 (BioGRID) [PMID 33961781]; EGFR (IntAct/BioGRID) [PMID 35384245]; ESR1 (BioGRID/HPRD) [PMID 9259327, 11971969]; ESR2 (HPRD) [PMID 11971969]; FGFR1 (IntAct/BioGRID) [PMID 35384245]; FGFR4 (IntAct/BioGRID) [PMID 35384245]; GABARAP (IntAct/BioGRID) [PMID 20562859]; GABARAPL1 (IntAct) [PMID 20562859]; GABARAPL2 (IntAct) [PMID 20562859]; GABPA (BioGRID) [PMID 22863883]; GOLGA1 (BioGRID) [PMID 34079125]; HSPA12A (BioGRID) [PMID 33961781]; IFITM1 (BioGRID) [PMID 34709727]; IFITM3 (BioGRID) [PMID 34709727]; KCNK3 (IntAct) [PMID 36012204].
NCOA7 interacts with LAMP2 (BioGRID) [PMID 34079125]; LAMP3 (BioGRID) [PMID 34079125]; LAMTOR1 (BioGRID) [PMID 34079125]; MAP1LC3B (IntAct) [PMID 20562859]; MAP1LC3C (IntAct) [PMID 20562859]; NAA40 (BioGRID) [PMID 33916271]; NCOR2 (HPRD) [PMID 10395741]; PCM1 (BioGRID) [PMID 35384245]; RAB35 (BioGRID) [PMID 34079125]; RAB3GAP1 (BioGRID) [PMID 22863883]; RAB4A (BioGRID) [PMID 34079125]; RAB5A (BioGRID) [PMID 34079125]; RAB9A (BioGRID) [PMID 34079125]; RET (IntAct/BioGRID) [PMID 35384245]; RHOB (BioGRID) [PMID 34079125]; STX6 (BioGRID) [PMID 34079125]; STX7 (BioGRID) [PMID 34079125]; TGOLN2 (IntAct/BioGRID) [PMID 29568061]; VPS33B (BioGRID) [PMID 29778605]; YWHAH (IntAct/BioGRID) [PMID 36931259]; ZRANB1 (BioGRID) [PMID 35944360].